Organism: Homo sapiens
Source: Gene Ontology annotations
Aspect: biological process
Evidence codes: IEA electronic annotation

Genes annotated directly (1):
- ZIC3 (Zic family zinc finger 3): involved in, IEA

Further genes annotated to more specific terms (1):
PTCH1

GO term: neural plate development
The process whose specific outcome is the progression of the neural plate over time, from its formation to the mature structure. The neural plate is a flat, thickened layer of ectodermal cells. The underlying dorsal mesoderm signals the ectodermal cells above it to elongate into columnar neural plate cells. The neural plate subsequently develops into the neural tube, which gives rise to the central nervous system.
Identifier: GO:0001840
Parent terms: is a epithelium development; part of chordate embryonic development
Child terms with annotated genes: neural plate axis specification (1)
